Organism: Saccharomyces cerevisiae S288C
Source: Gene Ontology annotations
Aspect: molecular function
Evidence codes: IPI physical interaction

Genes annotated directly (1):
- BBC1 (Bbc1p): enables, IPI with MYO3 PMID:11901111; IPI with MYO5 PMID:11901111

GO term: myosin I binding
Binding to a class I myosin; myosin I heavy chains are single-headed, possess tails of various lengths, and do not self-associate into bipolar filaments.
Identifier: GO:0017024
Parent terms: is a myosin binding
Child terms with annotated genes: myosin I heavy chain binding (1)
